regulation of chemokine production
Homo sapiens, miEAA, miRPathDB GO Biological process mature

microRNAs (11):
hsa-miR-34a-5p, hsa-miR-22-3p, hsa-miR-146a-5p, hsa-miR-21-5p, hsa-miR-451a, hsa-miR-630, hsa-miR-6731-3p, hsa-miR-138-5p, hsa-miR-106a-5p, hsa-miR-33a-5p, hsa-miR-145-5p
